# resistance to chemicals: decreased (strobilurin B)

Organism: Saccharomyces cerevisiae S288C
Source: Saccharomyces Genome Database phenotype annotations

Genes whose perturbation gives this phenotype (5):
- ATP11 (Atp11p): null, homozygous diploid, systematic mutation set PMID:24360837
- ATP17 (F1F0 ATP synthase subunit f): null, homozygous diploid, systematic mutation set PMID:24360837
- MDL2 (ATP-binding cassette permease MDL2): null, homozygous diploid, systematic mutation set PMID:24360837
- YBL100C: null, homozygous diploid, systematic mutation set PMID:24360837
- ATP1 (F1F0 ATP synthase subunit alpha): null, homozygous diploid, systematic mutation set PMID:24360837

Parent terms: is a resistance to chemicals: decreased
